# Genetic Translocation

Organism: Homo sapiens
Source: Rat Genome Database disease ontology annotations
Evidence codes: EXP inferred from experiment

A type of chromosome aberration characterized by CHROMOSOME BREAKAGE and transfer of the broken-off portion to another location, often to a different chromosome.

Genes annotated directly (3):
- ABCB1 (ATP binding cassette subfamily B member 1): EXP from CTD PMID:21325069
- APOE (apolipoprotein E): EXP from CTD PMID:34670124
- CDKN2A (cyclin dependent kinase inhibitor 2A): EXP from CTD PMID:21325069

Identifier: DOID:9007973
Synonyms: Chromosomal Translocation; Chromosomal Translocations; Genetic Translocations
Parent terms: is a Chromosome Aberrations
